Dishevelled segment polarity proteins (DVL)
Homo sapiens, HGNC gene groups

Identifier: HGNC group 505

Members (4):
DIXDC1, DVL1, DVL2, DVL3
